# HISTIDINE

Organism: Homo sapiens
Source: Probes & Drugs

Targets (12):
- BLM (BLM RecQ like helicase): biochemical pActivity 6.7
- CA14 (carbonic anhydrase 14): activator
- KDM4E (lysine demethylase 4E): biochemical pActivity 4.5
- SLC15A4 (solute carrier family 15 member 4): binding agent
- CA5A (carbonic anhydrase 5A): activator
- CYP3A4 (cytochrome P450 family 3 subfamily A member 4): biochemical pActivity 6.1
- FFP: biochemical pActivity 4.3
- CA7 (carbonic anhydrase 7): activator
- CA1 (carbonic anhydrase 1): activator
- SLC7A5 (solute carrier family 7 member 5): cellular pActivity 4.7
- SLC15A3 (solute carrier family 15 member 3)
- HISJ: biochemical pActivity 6.94
